# Nonspecific abnormal findings in stool contents

Organism: Homo sapiens
Source: Enrichr library PheWeb 2019
Set type: genes mapped to variants associated with a trait
Resource: http://pheweb.sph.umich.edu/

Genes (24):
- SLC38A1 (solute carrier family 38 member 1)
- ZNF518B (zinc finger protein 518B)
- STK32A (serine/threonine kinase 32A)
- WDR1 (WD repeat domain 1)
- ASF1A (anti-silencing function 1A histone chaperone)
- IRF8 (interferon regulatory factor 8)
- FAM184A (family with sequence similarity 184 member A)
- EYS (EGF-like photoreceptor maintenance factor)
- POM121L12 (POM121 transmembrane nucleoporin like 12)
- MCPH1 (microcephalin 1)
- MCM9 (minichromosome maintenance 9 homologous recombination repair factor)
- LINC01644 (long independently transcribed non-coding RNA 1644)
- MAPK4 (mitogen-activated protein kinase 4)
- PLXNA1 (plexin A1)
- HDDC2 (HD domain containing 2)
- CLNK (cytokine dependent hematopoietic cell linker)
- SOX1 (SRY-box transcription factor 1)
- PTPRT (protein tyrosine phosphatase receptor type T)
- CEP85L (centrosomal protein 85L)
- CDC73 (cell division cycle 73)
- SLC2A9 (solute carrier family 2 member 9)
- FRMD4B (FERM domain containing 4B)
- RADX (RPA1 related single stranded DNA binding protein, X-linked)
- SPRY2 (sprouty RTK signaling antagonist 2)
